Organism: Drosophila melanogaster
Source: Gene Ontology annotations
Aspect: molecular function
Evidence codes: IPI physical interaction

Genes annotated directly (3):
- PK2-R2: enables, IPI with Hug PMID:12951076
- PK2-R1: enables, IPI with Hug PMID:12951076
- PK1-R: enables, IPI with Capa PMID:16054112

GO term: pyrokinin receptor activity
Combining with a pyrokinin and transmitting the signal within the cell to induce a change in cell activity. Pyrokinins are a group of insect neuropeptides that share the common C-terminal pentapeptide sequence Phe-X-Pro-Arg-Leu-NH2 (X = S, T, K, A, or G). They play a central role in diverse physiological processes including stimulation of gut motility, production and release of sex pheromones, diapause, and pupariation.
Identifier: GO:0036401
Synonyms: PK receptor activity
Parent terms: is a neuropeptide receptor activity
